Organism: Homo sapiens
Source: Harmonizome dataset LOCATE Curated Protein Localization Annotations (part 1 of 2)
Set type: cellular component
Association: protein-cellular component associations from low-throughput or high-throughput protein localization assays
Measurement: association by data aggregation

Genes (6066):
A1CF, A4GALT, A4GNT, AAAS, AADAC, AADAT, AARS1, AASS, AATF, ABAT, ABCA2, ABCA5, ABCA7, ABCB10, ABCB6, ABCB7, ABCB8, ABCB9, ABCC1, ABCC9, ABCD1, ABCD2, ABCD3, ABCD4, ABCE1,
ABCF2, ABCG1, ABCG5, ABCG8, ABHD10, ABHD11, ABHD14A, ABHD14B, ABI2, ABL1, ABO, ABRA, ABT1, ACAA1, ACAA2, ACACB, ACAD11, ACAD8, ACAD9, ACADM, ACADS, ACADSB, ACADVL, ACAT2, ACBD5,
ACD, ACER1, ACER2, ACER3, ACIN1, ACO2, ACOT2, ACOT4, ACOT7, ACOT8, ACOT9, ACOX1, ACOX2, ACOX3, ACP2, ACP5, ACRV1, ACSBG1, ACSL1, ACSL3, ACSL4, ACSL5, ACSL6, ACSM1, ACSM2B,
ACSM3, ACSM5, ACSS1, ACTB, ACTC1, ACTL6A, ACTL6B, ACTN4, ACYP2, ADAM10, ADAM12, ADAM19, ADAMTS1, ADAMTS13, ADAP1, ADAP2, ADAR, ADARB1, ADARB2, ADCY3, ADCYAP1, ADD1, ADD2, ADGRF5, ADGRL4,
ADH5, ADI1, ADIG, ADK, ADNP, ADNP2, ADORA3, ADPGK, ADPRS, ADRA2C, ADRB2, ADRM1, AEBP2, AFDN, AFF1, AFF2, AFF3, AFF4, AFG2A, AFG3L1P, AFG3L2, AFMID, AGA, AGAP1, AGAP2,
AGBL5, AGFG1, AGGF1, AGK, AGMAT, AGPAT5, AGPS, AGR3, AGTPBP1, AHCTF1, AHCYL1, AHDC1, AHNAK, AHNAK2, AHR, AHRR, AHSA1, AIF1, AIF1L, AIFM1, AIFM2, AIFM3, AIMP1, AIMP2, AIPL1,
AIRE, AJUBA, AK2, AK3, AK4, AKAP1, AKAP10, AKAP11, AKAP13, AKAP6, AKAP8, AKAP8L, AKAP9, AKIP1, AKNA, AKR1A1, AKR1C3, AKR7A2, AKT1, AKT1S1, AKT2, AKT3, ALAS1, ALAS2, ALDH18A1,
ALDH1B1, ALDH2, ALDH3A1, ALDH3A2, ALDH4A1, ALDH5A1, ALDH6A1, ALG1, ALG10, ALG12, ALG2, ALG5, ALG6, ALG8, ALG9, ALKBH1, ALKBH2, ALKBH3, ALOX15B, ALOX5, ALOX5AP, ALPI, ALPK3, ALS2, ALS2CL,
ALX1, ALX3, ALX4, ALYREF, AMACR, AMBN, AMFR, AMIGO2, AMT, ANAPC11, ANAPC4, ANG, ANK1, ANK2, ANKFY1, ANKH, ANKLE1, ANKRD1, ANKRD11, ANKRD12, ANKRD13C, ANKRD17, ANKRD2, ANKRD23, ANKRD27,
ANKRD37, ANKS1B, ANKS3, ANLN, ANO5, ANP32A, ANP32B, ANP32CP, ANP32E, ANTXR2, ANXA1, ANXA10, ANXA11, ANXA2, ANXA4, ANXA5, ANXA6, ANXA7, AOAH, AP1AR, AP1B1, AP1G1, AP1G2, AP1M1, AP1M2,
AP1S1, AP1S2, AP1S3, AP2A1, AP3B1, AP3B2, AP3D1, AP3M2, AP3S1, AP3S2, AP4B1, AP4E1, AP4M1, AP4S1, APAF1, APBA2, APBA3, APBB1, APBB2, APBB3, APC, APC2, APEX1, APEX2, APH1A,
APH1B, API5, APLF, APLP1, APLP2, APOA5, APOBEC1, APOBEC3G, APOC1, APOLD1, APOM, APP, APPBP2, APPL1, APPL2, APTX, AQP2, AQP4, AQP5, AQP6, AR, ARAF, ARAP1, ARB2A, ARC,
ARCN1, ARF1, ARF2P, ARF4, ARF5, ARF6, ARFGAP1, ARFGEF1, ARFGEF2, ARFIP1, ARFIP2, ARG2, ARGFX, ARHGAP17, ARHGAP32, ARHGAP35, ARHGAP39, ARHGAP4, ARHGDIG, ARHGEF11, ARHGEF3, ARID1A, ARID1B, ARID2, ARID3A,
ARID3B, ARID4A, ARID4B, ARID5A, ARID5B, ARIH1, ARIH2, ARL1, ARL13B, ARL2, ARL2BP, ARL3, ARL4A, ARL4C, ARL5A, ARL6IP4, ARMC2, ARNT, ARNT2, ARPC3, ARRB1, ARRB2, ARSA, ARSB, ARSD,
ARSF, ARSG, ARSL, ART1, ARVCF, ARX, ASAH1, ASAH2, ASAP2, ASB8, ASCC1, ASCC2, ASCC3, ASCL1, ASCL2, ASCL3, ASF1A, ASF1B, ASGR1, ASGR2, ASH1L, ASH2L, ASIC3, ASPA, ASPH,
ASPM, ASPSCR1, ASRGL1, ASS1, ASXL1, ATAD3A, ATAD3B, ATAD3C, ATE1, ATF1, ATF2, ATF3, ATF4, ATF5, ATF6, ATF6B, ATF7, ATF7IP, ATG10, ATG4B, ATG9A, ATL1, ATM, ATMIN, ATN1,
ATOH1, ATOSB, ATP1A1, ATP1B3, ATP2A1, ATP2A2, ATP2A3, ATP2C1, ATP5F1A, ATP5F1B, ATP5F1C, ATP5F1D, ATP5IF1, ATP5MC1, ATP5MC2, ATP5MC3, ATP5ME, ATP5MF, ATP5MG, ATP5MJ, ATP5PB, ATP5PF, ATP5PO, ATP6AP1, ATP6V0A1,
ATP6V0C, ATP6V1A, ATP6V1B2, ATP6V1E1, ATP6V1G1, ATP6V1G2, ATP7A, ATP7B, ATPAF1, ATPAF2, ATR, ATRAID, ATRIP, ATRX, ATXN1, ATXN2L, ATXN3, ATXN7, AUH, AURKA, AURKB, AVEN, AVP, AVPR1B, AVPR2,
AWAT1, AXIN1, AZU1, B3GALNT1, B3GALNT2, B3GALT1, B3GALT2, B3GALT4, B3GALT6, B3GAT2, B3GAT3, B3GLCT, B3GNT1, B3GNT2, B3GNT3, B3GNT4, B3GNT5, B3GNT7, B4GALNT1, B4GALNT2, B4GALNT3, B4GALNT4, B4GALT1, B4GALT2, B4GALT3,
B4GALT4, B4GALT5, B4GALT6, B4GALT7, BAAT, BABAM1, BABAM2, BACC1, BACE1, BACE2, BACH1, BACH2, BAD, BAG1, BAG2, BAG6, BAHCC1, BAIAP2, BANF1, BANF2, BANP, BAP1, BARD1, BARHL1, BARHL2,
BARX1, BARX2, BASP1, BATF, BAX, BAZ1A, BAZ1B, BAZ2A, BAZ2B, BBC3, BBS5, BBX, BCAP29, BCAP31, BCAR1, BCAS2, BCAS3, BCAT2, BCCIP, BCKDHA, BCKDHB, BCKDK, BCL11A, BCL11B, BCL2,
BCL2A1, BCL2L1, BCL2L10, BCL2L11, BCL2L13, BCL2L14, BCL2L2, BCL3, BCL6, BCL6B, BCL9, BCLAF1, BCOR, BCR, BCS1L, BDKRB2, BDNF, BDP1, BECN1, BEGAIN, BEST1, BET1, BET1L, BEX3, BFAR,
BGLAP, BGN, BHLHA15, BHLHE22, BHLHE23, BHLHE40, BHLHE41, BHMT2, BICD1, BICD2, BID, BIK, BIN1, BIN3, BIRC5, BIRC6, BIRC7, BKGD, BLK, BLM, BLMH, BLOC1S5, BLOC1S6, BLVRA, BLZF1,
BMAL1, BMAL2, BMF, BMI1, BMP2K, BMS1, BNC1, BNC2, BNIP3, BNIP3L, BOK, BOLL, BOP1, BPTF, BPY2B, BRCA1, BRCA2, BRCC3, BRD1, BRD2, BRD3, BRD4, BRD7, BRD8, BRDT,
BRF1, BRF2, BRI3, BRIX1, BRMS1, BRMS1L, BRPF1, BRPF3, BRSK1, BRSK2, BRWD1, BSCL2, BSN, BST2, BTAF1, BTBD1, BTBD10, BTBD19, BTBD2, BTBD7, BTF3, BTG2, BTK, BUB1, BUB1B,
BUB3, BUD23, BUD31, BYSL, BZW1, BZW2, C19orf47, C19orf53, C1D, C1GALT1, C1orf35, C1QBP, C1QTNF12, C1QTNF3, C2CD4A, C2CD4B, C3, C6orf62, CA2, CA5A, CA5B, CA9, CABIN1, CABLES1, CABP1,
CABP2, CABP4, CABYR, CACNA1E, CACNA1F, CACNB3, CACYBP, CADPS, CADPS2, CAGE1, CALB1, CALB2, CALCOCO1, CALCOCO2, CALM1, CALML3, CALML6, CALR, CALR3, CALU, CALY, CAMK1, CAMK1D, CAMK1G, CAMK2A,
CAMK2D, CAMK2G, CAMK4, CAMKK1, CAMKK2, CAMKV, CAMLG, CAMP, CAMTA1, CAND1, CANX, CAPG, CAPN1, CAPN10, CAPN15, CAPN3, CAPN7, CAPN9, CAPRIN2, CARD19, CARD6, CARD8, CARF, CARM1, CASC3,
CASK, CASKIN1, CASP10, CASP2, CASP3, CASP4, CASP6, CASP7, CASP8, CASP8AP2, CASP9, CASQ1, CAST, CASZ1, CAT, CATSPER3, CAV1, CAV2, CAV3, CAVIN2, CBFA2T2, CBFA2T3, CBFB, CBL, CBLC,
CBS, CBX1, CBX2, CBX3, CBX4, CBX5, CBX6, CBX7, CBX8, CBY1, CC2D1A, CCAR2, CCDC110, CCDC17, CCDC3, CCDC39, CCDC59, CCDC6, CCDC86, CCDC90B, CCDC91, CCHCR1, CCIN, CCKBR, CCL27,
CCN2, CCNA1, CCNA2, CCNB1, CCNB1IP1, CCNB2, CCNB3, CCNC, CCND1, CCND2, CCND3, CCNDBP1, CCNE1, CCNE2, CCNF, CCNG1, CCNG2, CCNH, CCNK, CCNL1, CCNL2, CCNO, CCNQ, CCNT1, CCNT2,
CCNY, CCR3, CCS, CCT2, CCT4, CD14, CD151, CD1C, CD1E, CD207, CD209, CD22, CD320, CD38, CD3E, CD3G, CD4, CD63, CD68, CD74, CD81, CD93, CD99L2, CDA, CDAN1,
CDC14A, CDC14B, CDC14C, CDC23, CDC25A, CDC25B, CDC25C, CDC34, CDC40, CDC45, CDC5L, CDC6, CDC7, CDC73, CDCA4, CDCA7, CDCA7L, CDCA8, CDIPT, CDK1, CDK11A, CDK11B, CDK12, CDK13, CDK14,
CDK19, CDK2, CDK20, CDK2AP1, CDK3, CDK4, CDK5, CDK6, CDK7, CDK8, CDK9, CDKL2, CDKL3, CDKN1A, CDKN1B, CDKN1C, CDKN2A, CDKN2AIP, CDKN2C, CDKN2D, CDKN3, CDR2, CDS1, CDS2, CDX1,
CDX2, CDX4, CDY1, CDY2B, CDYL, CEBPA, CEBPB, CEBPD, CEBPE, CEBPG, CEBPZ, CECR2, CEL, CELF1, CELF2, CELF3, CELF4, CELF5, CELSR2, CEND1, CENPA, CENPB, CENPBD1P, CENPC, CENPF,
CENPH, CENPK, CENPM, CENPU, CENPV, CEP57, CEP89, CERK, CERKL, CERS1, CERS4, CERS5, CERS6, CES1, CES2, CETN2, CFAP184, CFAP263, CFAP410, CFAP46, CFAP91, CFH, CFL1, CFL2, CFTR,
CGB3, CGGBP1, CH25H, CHAF1A, CHAF1B, CHAMP1, CHAT, CHCHD1, CHD1, CHD1L, CHD3, CHD4, CHD6, CHD7, CHD8, CHEK2, CHFR, CHGA, CHIC2, CHKA, CHKB, CHMP2A, CHMP2B, CHMP3, CHMP4A,
CHN2, CHRAC1, CHRM2, CHRNA6, CHRNG, CHST12, CHST14, CHST2, CHST3, CHST4, CHST9, CHTF18, CHTF8, CHURC1, CIAO1, CIB2, CIDEB, CIITA, CILK1, CIMAP1A, CIRBP, CIRSR, CISD2, CIT, CITED1,
CITED2, CITED4, CIZ1, CKB, CKMT1A, CLASP1, CLASP2, CLC, CLCC1, CLCN1, CLCN3, CLCN5, CLCN7, CLDN5, CLEC4D, CLGN, CLIC2, CLIC3, CLIC4, CLIC5, CLINT1, CLIP1, CLK1, CLK2, CLK3,
CLK3P1, CLK4, CLN3, CLN6, CLN8, CLOCK, CLPP, CLPX, CLSPN, CLSTN2, CLSTN3, CLTA, CLTB, CLTC, CLU, CMA1, CMAS, CMSS1, CNBP, CNIH4, CNN2, CNNM1, CNNM2, CNNM3, CNNM4,
CNOT1, CNOT2, CNOT3, CNOT4, CNOT6, CNOT7, CNOT8, CNOT9, CNP, CNST, CNTN1, COA4, COA6, COG1, COG5, COG6, COG7, COIL, COL6A6, COMMD1, COMMD7, COMT, COP1, COPA, COPB1,
COPB2, COPE, COPG1, COPG2, COPS2, COPS5, COPS6, COPS7A, COPS8, COPZ2, COQ2, COQ4, COQ6, COQ7, COQ8A, CORO2A, CORO7, COX10, COX11, COX15, COX16, COX18, COX4I1, COX4I2, COX5A,
COX6A2, COX6B1P3, COX6C, COX7A2, COX7A2L, COX7B, COX7B2, COX7C, COX8C, COXFA4, COXFA4L3, CP, CPA3, CPAP, CPD, CPE, CPED1, CPNE1, CPNE6, CPSF1, CPSF2, CPSF3, CPSF4, CPT1B, CPT1C,
CPT2, CR2, CRABP2, CRAT, CREB1, CREB3, CREB3L1, CREB3L2, CREB3L3, CREB5, CREBBP, CREBL2, CREBZF, CREG1, CRELD1, CREM, CRIP2, CRIP3, CRISPLD2, CRK, CRKL, CRMP1, CRNKL1, CROT, CRP,
CRTC1, CRTC2, CRX, CRY1, CRY2, CRYAA, CRYBA1, CRYBA4, CRYGC, CRYGD, CS, CSDC2, CSE1L, CSF1R, CSNK1A1, CSNK1A1L, CSNK1D, CSNK1E, CSNK1G3, CSNK2A1, CSNK2A2, CSNK2B, CSRNP1, CSRP1, CSRP2,
CSRP3, CST7, CSTB, CSTF1, CSTF2, CSTF2T, CSTF3, CSTPP1, CTBP1, CTBP2, CTBS, CTCF, CTCFL, CTDP1, CTDSP2, CTNNB1, CTNNBIP1, CTNNBL1, CTNND1, CTNS, CTSA, CTSB, CTSC, CTSD, CTSE,
CTSF, CTSG, CTSH, CTSK, CTSL, CTSO, CTSS, CTSV, CTSW, CTSZ, CTU2, CUBN, CUL1, CUL3, CUL4A, CUL4B, CUL5, CUX1, CUX2, CWC27, CXCL14, CXCL5, CXXC1, CXXC5, CYB561,
CYB5A, CYB5B, CYB5R3, CYB5R4, CYBA, CYC1, CYCS, CYFIP1, CYGB, CYLD, CYP11A1, CYP11B1, CYP11B2, CYP17A1, CYP19A1, CYP1A1, CYP1A2, CYP1B1, CYP24A1, CYP26A1, CYP26B1, CYP27A1, CYP27B1, CYP2A13, CYP2A6,
CYP2B6, CYP2C18, CYP2C19, CYP2C8, CYP2C9, CYP2D6, CYP2E1, CYP2F1, CYP2S1, CYP39A1, CYP3A4, CYP3A43, CYP3A7, CYP46A1, CYP4A11, CYP4B1, CYP4F11, CYP4F8, CYP4Z1, CYP51A1, CYP7A1, CYP7B1, CYP8B1, CYRIA, CYTH1,
CYTH2, DACH1, DACT1, DAD1, DALRD3, DAO, DAP3, DAPK2, DAPK3, DAXX, DAZ1, DAZ2, DAZ3, DAZ4, DAZAP1, DAZL, DBF4, DBF4B, DBI, DBP, DBR1, DBT, DBX2, DCAF10, DCAF13,
DCAF6, DCANP1, DCK, DCLRE1A, DCLRE1B, DCLRE1C, DCP1A, DCP2, DCPS, DCT, DCTN2, DCTN3, DCTN6, DCUN1D4, DDB1, DDB2, DDI2, DDIT4, DDO, DDOST, DDX1, DDX11, DDX17, DDX18, DDX19A,
DDX19B, DDX20, DDX23, DDX24, DDX27, DDX28, DDX39A, DDX39B, DDX3X, DDX42, DDX43, DDX46, DDX47, DDX5, DDX51, DDX52, DDX53, DDX54, DDX55, DDX56, DDX59, DDX6, DEAF1, DECR1, DECR2,
DEDD, DEDD2, DEFA4, DEFA5, DEFA6, DEFB118, DEK, DENND4A, DEPP1, DEPTOR, DERL1, DERL2, DERL3, DET1, DFFA, DFFB, DGCR6, DGCR6L, DGCR8, DGKA, DGKD, DGKH, DGKI, DGKQ, DGKZ,
DGLUCY, DGUOK, DHCR24, DHCR7, DHDDS, DHFR, DHODH, DHRS1, DHRS2, DHRS4, DHX15, DHX16, DHX38, DHX40, DHX8, DHX9, DIABLO, DIAPH2, DICER1, DIDO1, DIMT1, DIO1, DIP2A, DIS3, DISC1,
DKC1, DLD, DLG3, DLL1, DLST, DLX1, DLX2, DLX3, DLX4, DLX5, DLX6, DMAC2L, DMAP1, DMBT1, DMBX1, DMC1, DMGDH, DMRT1, DMRT2, DMRTB1, DMTF1, DMXL2, DNAAF4, DNAAF5, DNAJA1,
DNAJA2, DNAJA3, DNAJB11, DNAJB2, DNAJB5, DNAJB6, DNAJB9, DNAJC10, DNAJC14, DNAJC30, DNAJC5, DNAJC6, DNAJC7, DNASE1, DNASE1L1, DNASE1L2, DNASE1L3, DNASE2, DNASE2B, DNM1, DNM1L, DNMBP, DNMT1, DNMT3A, DNMT3B,
DNMT3L, DNPH1, DNTT, DNTTIP1, DNTTIP2, DOC2A, DOCK8, DPAGT1, DPF3, DPH1, DPH3, DPM2, DPM3, DPP7, DPPA3, DPRX, DPY19L2P2, DPYSL2, DPYSL3, DR1, DRAP1, DRC7, DRD1, DRD3, DROSHA,
DSC1, DSE, DSN1, DSP, DST, DTD1, DTL, DTNA, DTNBP1, DTX1, DTX3L, DUOX1, DUOX2, DUOXA2, DUSP10, DUSP11, DUSP14, DUSP16, DUSP18, DUSP3, DUSP4, DUSP5, DUSP6, DUT, DUX3,
DUX4L1, DUX4L17, DUX4L8, DUXA, DYNC1H1, DYNC1I2, DYNC1LI1, DYNC2H1, DYNC2LI1, DYNLL1, DYRK1A, DYRK1B, DYRK2, DYRK3, DZIP1, E2F1, E2F2, E2F3, E2F4, E2F5, E2F6, E2F7, E2F8, E4F1, EAF1,
EAF2, EBF1, EBF2, EBF4, EBP, ECH1, ECHS1, ECI1, ECI2, ECM2, ECSIT, ECT2, EDAR, EDC4, EDEM1, EDEM3, EDF1, EDNRB, EEA1, EED, EEF1A1, EEF1A2, EEF1AKMT3, EEFSEC, EEPD1,
EFCAB6, EFTUD2, EGF, EGFL8, EGFR, EGLN2, EGLN3, EGR1, EGR3, EHD1, EHD3, EHD4, EHF, EHHADH, EHMT1, EHMT2, EID2, EIF1AX, EIF1B, EIF2AK2, EIF2AK3, EIF2S1, EIF3E, EIF3F, EIF4A1,
EIF4A3, EIF4E, EIF4EBP1, EIF4EBP3, EIF4ENIF1, EIF4G1, EIF5A, EIF5A2, EIF5B, EIF6, ELAC1, ELANE, ELAVL1, ELAVL2, ELF1, ELF2, ELF5, ELK1, ELK3, ELK4, ELL, ELL2, ELL3, ELN, ELOA,
ELOA2, ELOA3P, ELOB, ELOC, ELOF1, ELOVL4, ELP2, ELP3, ELP4, EMC2, EMD, EMG1, EMID1, EMSY, EN1, EN2, ENTPD4, ENTPD5, ENTPD6, ENTPD7, EOLA1, EOMES, EP300, EP400, EPAS1,
EPB41, EPB41L1, EPB41L2, EPHA5, EPHX1, EPHX2, EPM2A, EPN1, EPN2, EPO, EPOR, EPS15, EPS8, ERAP1, ERAP2, ERBB4, ERBIN, ERC1, ERCC1, ERCC2, ERCC4, ERCC5, ERCC6, ERCC6L2, ERCC8,
ERG, ERG28, ERGIC2, ERGIC3, ERH, ERI2, ERLIN2, ERN1, ERN2, ERO1A, ERO1B, ERP29, ERP44, ESCO1, ESCO2, ESF1, ESPL1, ESR1, ESR2, ESRP1, ESRP2, ESRRA, ESRRB, ESRRG, ESS2,
ETF1, ETFA, ETFB, ETHE1, ETNPPL, ETS1, ETS2, ETV1, ETV2, ETV3, ETV5, ETV6, ETV7, EVX1, EWSR1, EXO1, EXOC5, EXOC8, EXOSC1, EXOSC2, EXOSC3, EXOSC4, EXOSC5, EXOSC7, EXOSC8,
EXOSC9, EXT1, EXT2, EXTL1, EXTL3, EYA1, EYA2, EYA3, EYA4, EZH2, F13B, F2R, F2RL1, F2RL2, F5, F9, FAAH, FAAP24, FABP5, FAF1, FAHD1, FAIM2, FAM107B, FAM133B, FAM170A,
FAM184A, FAM193A, FAM223A, FAM32A, FAM3A, FAM3B, FAM50A, FAM90A1, FAM9B, FAM9C, FANCA, FANCC, FANCD2, FANCF, FANCG, FANCM, FAR1, FAR2, FARS2, FASN, FASTK, FASTKD4, FATE1, FBH1, FBXO11,
FBXO25, FBXO31, FBXO32, FBXO38, FBXO5, FBXO7, FBXW7, FCAMR, FCER1A, FCGRT, FDFT1, FDPS, FDX1, FDXR, FECH, FEN1, FER, FES, FGB, FGD1, FGF1, FGF12, FGF14, FGF18, FGF2,
FGF22, FGFR1, FGFR2, FGFR3, FGFRL1, FGG, FH, FHIP1B, FHIT, FHL2, FHL3, FHL5, FIBP, FIG4, FIGLA, FIP1L1, FIS1, FKBP10, FKBP14, FKBP2, FKBP3, FKBP4, FKBP7, FKBP8, FKBP9,
FKRP, FKTN, FLG, FLI1, FLII, FLOT1, FLOT2, FLT3, FMC1-LUC7L2, FMO2, FMO3, FN1, FNBP1, FNDC4, FNDC5, FNTA, FNTB, FOS, FOSL1, FOSL2, FOXA1, FOXA2, FOXB1, FOXC1, FOXC2,
FOXD2, FOXD3, FOXD4, FOXE3, FOXF1, FOXG1, FOXI1, FOXJ2, FOXJ3, FOXK1, FOXK2, FOXL2, FOXM1, FOXN2, FOXN3, FOXO1, FOXO4, FOXP1, FOXP2, FOXP3, FOXP4, FOXR1, FOXRED1, FPGS, FPR1,
FRA10AC1, FRAS1, FRAT1, FRAT2, FRG1, FRK, FSTL3, FTCD, FTSJ3, FUBP1, FUBP3, FUCA2, FUNDC2, FURIN, FUS, FUT1, FUT2, FUT3, FUT4, FUT6, FUT7, FUT8, FUT9, FXN, FXR1,
FXR2, FXYD6-FXYD2, FYB1, FYRD1, FZR1, G3BP1, G6PC1, G6PD, GAA, GABARAP, GABARAPL1, GABARAPL2, GABPA, GABPB1, GAD1, GADD45A, GADD45B, GADD45G, GAK, GAL, GAL3ST1, GAL3ST4, GALC, GALNT1, GALNT10,
GALNT12, GALNT14, GALNT15, GALNT17, GALNT3, GALNT6, GALNTL5, GANAB, GAPDH, GAR1, GAREM1, GASK1B, GATA1, GATA3, GATA4, GATA5, GATA6, GATAD1, GATAD2A, GATAD2B, GATD3, GATM, GBA1, GBF1, GBX2,
GC, GCAT, GCC2, GCDH, GCFC2, GCK, GCKR, GCM1, GCM2, GCNA, GCNT1, GCNT2, GCNT3, GCNT4, GCOM1, GDI2, GDPGP1, GEMIN2, GEMIN4, GEMIN5, GEMIN6, GEMIN7, GEN1, GET1, GET3,
GET4, GFER, GFI1, GFM1, GFM2, GFRA1, GGA1, GGA2, GGA3, GGH, GGNBP2, GHITM, GHRHR, GHRL, GID8, GIMAP4, GIMAP5, GIMAP7, GINS2, GINS4, GIT2, GK, GK2, GKN1, GLA,
GLB1, GLCE, GLG1, GLI2, GLI3, GLI4, GLIPR2, GLIS1, GLIS2, GLOD4, GLRX2, GLRX5, GLS2, GLUD2, GLUL, GLYAT, GM2A, GMEB1, GMEB2, GNAI1, GNAI2, GNAL, GNAQ, GNAS, GNAZ,
GNB5, GNL3, GNLY, GNPAT, GNPNAT1, GNPTG, GNS, GOLGA3, GOLGA4, GOLGA5, GOLGA6B, GOLGA7, GOLGA8A, GOLGA8B, GOLIM4, GOLM1, GOLM2, GOLPH3, GOLPH3L, GOLT1B, GON4L, GOPC, GORASP1, GORASP2, GOSR1,
GOSR2, GOT1L1, GOT2, GP2, GPAA1, GPAM, GPAT3, GPATCH3, GPATCH4, GPBP1, GPC2, GPD2, GPER1, GPHN, GPN1, GPN3, GPNMB, GPR143, GPR68, GPR85, GPRASP2, GPRC5A, GPRC5C, GPS1, GPS2,
GPSM2, GPT, GPT2, GRB10, GRB14, GRB2, GRHL1, GRHL3, GRIA2, GRIK5, GRIN1, GRIPAP1, GRK3, GRK4, GRK5, GRM1, GRM8, GRPEL1, GRPEL2, GRWD1, GSC, GSC2, GSN, GSPT1, GSR,
GSTA4, GSTK1, GSTO1, GSTT1, GSTZ1, GSX1, GSX2, GTF2A1, GTF2A1L, GTF2A2, GTF2E2, GTF2F1, GTF2F2, GTF2H1, GTF2H2, GTF2H3, GTF2H4, GTF2H5, GTF2I, GTF2IRD1, GTF2IRD2, GTF2IRD2B, GTF3C1, GTF3C2, GTF3C3,
GTF3C4, GTF3C5, GTPBP10, GTPBP3, GTPBP4, GUK1, GUSB, GZF1, GZMB, GZMH, GZMK, GZMM, H1-0, H1-10, H1-3, H1-4, H1-6, H2AB1, H2AB2, H2AC11, H2AC14, H2AC8, H2AJ, H2AX, H2AZ2,
H2BC1, H2BC11, H2BC12L, H2BC14, H2BC15, H2BC17, H2BC26, H3C1, H3C15, H4C1, H4C16, H4C7, H6PD, HABP4, HACD2, HACL1, HADHA, HAGH, HAND2, HAO1, HAO2, HAP1, HARS2, HASPIN, HAT1,
HAUS7, HAX1, HBB, HBD, HBE1, HBP1, HCFC1, HCFC1R1, HCK, HDAC1, HDAC10, HDAC11, HDAC2, HDAC3, HDAC4, HDAC5, HDAC6, HDAC7, HDAC8, HDAC9, HDGF, HDGFL2, HDGFL3, HDHD2, HDLBP,
HEATR1, HEBP2, HELB, HELQ, HELT, HELZ, HELZ2, HEMGN, HEPN1, HERPUD1, HES2, HES4, HES7, HESX1, HEXA, HEXB, HEXIM1, HEY1, HEY2, HEYL, HHATL, HIBADH, HIC1, HIC2, HIF1A,
HIF3A, HIGD1A, HINFP, HINT1, HINT2, HIP1, HIP1R, HIPK1, HIPK2, HIPK3, HIRA, HIRIP3, HIVEP1, HIVEP2, HIVEP3, HK2, HLA-A, HLA-DMA, HLA-DMB, HLA-DOA, HLA-DOB, HLA-DQB2, HLA-DRA, HLA-DRB1, HLA-DRB5,
HLA-G, HLCS, HLTF, HM13, HMBOX1, HMG20A, HMG20B, HMGA1, HMGA2, HMGB1, HMGB1P1, HMGB2, HMGB3, HMGCL, HMGCR, HMGCS2, HMGN1, HMGN2, HMGN3, HMGN5, HMGXB4, HMMR, HMOX1, HMOX2, HMX2,
HNF1A, HNF1B, HNF4A, HNF4G, HNRNPA0, HNRNPA1, HNRNPA1L3, HNRNPA2B1, HNRNPAB, HNRNPC, HNRNPD, HNRNPDL, HNRNPF, HNRNPH1, HNRNPH2, HNRNPH3, HNRNPK, HNRNPL, HNRNPLL, HNRNPM, HNRNPR, HNRNPU, HNRNPUL1, HOMER1, HOMER2,
HOMER3, HOMEZ, HOOK3, HOPX, HORMAD1, HOXA1, HOXA10, HOXA11, HOXA13, HOXA2, HOXA3, HOXA4, HOXA5, HOXA6, HOXA7, HOXA9, HOXB2, HOXB3, HOXB4, HOXB5, HOXB6, HOXB7, HOXB8, HOXB9, HOXC10,
HOXC11, HOXC12, HOXC13, HOXC4, HOXC5, HOXC6, HOXC8, HOXC9, HOXD10, HOXD11, HOXD12, HOXD8, HOXD9, HP1BP3, HPCA, HPCAL4, HPF1, HPSE, HR, HRAS, HS2ST1, HS3ST6, HS6ST1, HS6ST3, HSBP1,
HSCB, HSD11B1, HSD17B1, HSD17B12, HSD17B2, HSD17B4, HSD17B6, HSD3B1, HSD3B2, HSD3B7, HSF1, HSF2BP, HSF4, HSFX2, HSFY1, HSFY2, HSH2D, HSP90AA1, HSP90AB1, HSP90B1, HSPA13, HSPA1L, HSPA2, HSPA4, HSPA6,
HSPA8, HSPA9, HSPB1, HSPB2, HSPB8, HSPB9, HSPD1, HTR2A, HTR3A, HTR4, HTRA2, HTT, HUS1, HUWE1, HYAL2, HYCC2, HYOU1, IAPP, IARS1, IARS2, ICA1, ICE2, ICE2P2, ICMT, ID1,
ID2, ID3, IDE, IDH2, IDH3A, IDH3B, IDH3G, IDI1, IDS, IDUA, IER3, IER3IP1, IER5, IFFO1, IFI16, IFI27, IFI30, IFI6, IFITM3, IFNB1, IFRD1, IFRD2, IFT172, IFT38, IGBP1,
IGF1, IGF2-AS, IGF2BP1, IGF2BP3, IGF2R, IGFBP3, IGFBP5, IGHMBP2, IGSF1, IKBKG, IKZF1, IKZF3, IKZF4, IL15, IL15RA, IL16, IL24, IL4I1, IL6ST, IL9R, ILF2, ILF3, IMMT, IMP3, IMP4,
INCA1, INCENP, ING1, ING2, ING3, ING4, ING5, INHA, INMT, INO80, INPP5B, INPP5K, INSIG1, INSM2, INSR, INTS10, INTS11, INTS2, INTS6, INTS7, INVS, IP6K1, IP6K2, IPMK, IPO11,
IPO13, IPO4, IPO5, IPO8, IQCE, IQCN, IQUB, IRAG1, IRAG2, IRAK1, IRAK1BP1, IRF1, IRF2, IRF2BP2, IRF2BPL, IRF4, IRF5, IRF6, IRF7, IRF8, IRF9, IRX1, IRX2, IRX4, IRX5,
ISCA1, ISCU, ISG20, ISG20L2, ISL1, ISL2, ISX, ISY1-RAB43, ITCH, ITGA10, ITGAL, ITGAM, ITGAX, ITGB1, ITGB1BP1, ITGB1BP2, ITGB3BP, ITGB5, ITK, ITM2A, ITM2C, ITPR3, ITSN1, ITSN2, IVD,
JAK2, JAKMIP1, JARID2, JAZF1, JDP2, JKAMP, JMJD1C, JPH1, JPH2, JPH3, JPT1, JPT2, JRK, JRKL, JUN, JUNB, KALRN, KANSL1, KAT14, KAT2B, KAT5, KAT6A, KAT6B, KAT8, KATNBL1,
KAZN, KBTBD8, KCMF1, KCNA2, KCNA6, KCNC3, KCNG3, KCNG4, KCNH2, KCNIP2, KCNIP3, KCNIP4, KCNJ11, KCNJ12, KCNJ14, KCNJ8, KCNK1, KCNN1, KCNN2, KCNN3, KCNQ2, KCNRG, KCNV2, KCTD13, KDELR2,
KDM1A, KDM2A, KDM2B, KDM3B, KDM4C, KDM5A, KDM5B, KDM5C, KDM5D, KDM6A, KDSR, KGD4, KHDRBS1, KHDRBS2, KHK, KHSRP, KIF13A, KIF17, KIF18A, KIF1B, KIF1C, KIF20A, KIF20B, KIF22, KIF23,
KIF2A, KIF2C, KIF3B, KIF5A, KIF5B, KIFAP3, KIFC3, KIN, KIRREL2, KLF11, KLF12, KLF13, KLF16, KLF3, KLF4, KLF6, KLF7, KLF8, KLF9, KLHDC2, KLHL15, KLHL27, KLHL7, KLK13, KMO,
KMT2A, KMT2B, KMT2C, KMT2D, KMT5B, KNL1, KNTC1, KPNA1, KPNA3, KPNA4, KPNA5, KPNA6, KPNB1, KPTN, KRABD2, KRABD3, KRAS, KRI1, KRT18, KRT222, KRT23, KRT8, KRT87P, KSR1, KTN1,
KYAT1, L2HGDH, L3MBTL2, L3MBTL3, L3MBTL4, LACTB, LAGE3, LALBA, LAMP1, LAMP2, LAMTOR2, LAMTOR3, LANCL2, LAP3, LAPTM4A, LAPTM4B, LARGE1, LARP1, LAT, LATS2, LBH, LBX1, LCLAT1, LCN2, LCOR,
LCORL, LCTL, LDB2, LDHD, LDLR, LDLRAP1, LEMD1, LEMD3, LENEP, LETM1, LFNG, LGALS1, LGALS14, LGALS3, LGALS4, LGALS8, LGALSL, LGMN, LHX1, LHX2, LHX3, LHX4, LHX5, LHX6, LHX9,
LIAS, LIFR, LIG3, LIG4, LIMK1, LIMK2, LIMS1, LIN9, LINGO4, LIPA, LIPT1, LITAF, LMAN1, LMAN2, LMAN2L, LMBR1L, LMCD1, LMNA, LMNB1, LMNB2, LMO4, LMO7, LMTK1, LMTK2, LMX1A,
LNPEP, LOC102725016, LOC441488, LOC81691, LONP1, LONP2, LOX, LOXL1, LPGAT1, LPIN1, LPIN2, LPIN3, LPP, LRIT1, LRP6, LRPAP1, LRRC10, LRRC41, LRRC8C, LRRN3, LRSAM1, LSG1, LSM1, LSM3, LSM5,
LSM6, LSM7, LSM8, LSS, LST1, LTB4R, LTB4R2, LTC4S, LTK, LUC7L, LUC7L2, LUC7L3, LUZP1, LUZP4, LY6G5B, LYAR, LYN, LYPLA1, LYSMD3, LYST, LYZL2, LZTR1, LZTS1, M6PR, MAB21L1,
MAB21L2, MACF1, MACROH2A1, MACROH2A2, MAD1L1, MAD2L1BP, MAD2L2, MAF, MAF1, MAFA, MAFB, MAFF, MAFG, MAFK, MAG, MAGEA10, MAGEA11, MAGEA4, MAGEC1, MAGED1, MAGED4B, MAGI3, MAGOH, MAGT1, MAK,
MAL, MALL, MALT1, MAMDC2, MAMDC4, MAML1, MAML2, MAML3, MAN1A1, MAN1A2, MAN1B1, MAN1C1, MAN2A1, MAN2A2, MAN2B1, MANBA, MANEA, MANF, MAOA, MAOB, MAP1A, MAP1LC3A, MAP1LC3B, MAP2K2, MAP2K3,
MAP2K4, MAP2K5, MAP2K6, MAP2K7, MAP3K11, MAP3K14, MAP3K2, MAP3K20, MAP3K3, MAP3K5, MAP3K7, MAP3K7CL, MAP4K2, MAP4K4, MAP6, MAP7, MAP7D1, MAPK1, MAPK10, MAPK11, MAPK12, MAPK14, MAPK3, MAPK4, MAPK6,
MAPK7, MAPK8, MAPK8IP1, MAPK8IP3, MAPK9, MAPKAP1, MAPKAPK2, MAPKAPK3, MAPKAPK5, MAPRE2, MAPRE3, MAPT, MARCHF2, MARCHF4, MARCHF8, MARCHF9, MARS1, MAST3, MAT2B, MATK, MATR3, MAX, MAZ, MBD1, MBD2,
MBD3, MBD3L1, MBD4, MBD5, MBIP, MBNL1, MBNL2, MBP, MBTPS1, MBTPS2, MC2R, MCAT, MCCC2, MCFD2, MCL1, MCM10, MCM2, MCM3, MCM3AP, MCM4, MCM5, MCM6, MCM7, MCM8, MCOLN1,
MCOLN3, MCRS1, MDC1, MDFI, MDFIC, MDH2, MDK, MDM2, MDM4, MDN1, ME2, ME3, MECOM, MECP2, MECR, MED1, MED12, MED13, MED14, MED15, MED16, MED21, MED22, MED23, MED25,
MED26, MED27, MED28, MED6, MED8, MEF2A, MEF2C, MEF2D, MEFV, MEIG1, MEIS1, MEIS2, MEIS3, MEN1, MEOX1, MEOX2, MESD, MET, METAP1D, METTL3, MFGE8, MFN1, MFN2, MFSD8, MGA,
MGAT1, MGAT2, MGAT3, MGAT4A, MGAT4B, MGAT4D, MGAT5, MGMT, MGST1, MGST2, MGST3, MIB2, MICA, MICB, MID1, MIDEAS, MIDN, MIEF1, MIER1, MIER3, MINK1, MINPP1, MIOS, MIPEP, MIS12,
MIS18BP1, MITF, MIXL1, MKI67, MKKS, MKNK1, MKNK2, MKRN3, MKX, MLF1, MLH1, MLH3, MLKL, MLLT1, MLLT10, MLLT3, MLLT6, MLX, MLXIPL, MLYCD, MMADHC, MMD, MME, MMEL1, MMGT1,
MMP14, MMP16, MMP23B, MNAT1, MNS1, MNT, MNX1, MOB1B, MOB2, MOB3A, MOB4, MOCS1, MOGAT2, MOGS, MON1B, MORC1, MORC3, MORC4, MORF4, MORF4L1, MORN4, MOXD1, MPC2, MPG, MPHOSPH10,
MPHOSPH8, MPHOSPH9, MPIG6B, MPO, MPP1, MPV17L, MRAP, MRC2, MRE11, MRFAP1, MRM2, MRNIP, MROH8, MRPL1, MRPL10, MRPL11, MRPL12, MRPL13, MRPL14, MRPL15, MRPL16, MRPL17, MRPL18, MRPL2, MRPL21,
MRPL22, MRPL24, MRPL27, MRPL28, MRPL3, MRPL30, MRPL32, MRPL34, MRPL35, MRPL36, MRPL37, MRPL38, MRPL39, MRPL4, MRPL40, MRPL41, MRPL42, MRPL43, MRPL44, MRPL45, MRPL46, MRPL47, MRPL48, MRPL49, MRPL50,
MRPL51, MRPL52, MRPL53, MRPL54, MRPL55, MRPL57, MRPL9, MRPS11, MRPS12, MRPS14, MRPS15, MRPS16, MRPS17, MRPS18C, MRPS2, MRPS21, MRPS23, MRPS24, MRPS25, MRPS26, MRPS27, MRPS30, MRPS31, MRPS33, MRPS34,
MRPS35, MRPS5, MRPS6, MRPS9, MRRF, MRS2, MRTFA, MRTFB, MS4A3, MSANTD4, MSC, MSH2, MSH3, MSH5, MSL3, MSLN, MSMB, MSMO1, MSN, MSR1, MSRA, MSRB2, MSRB3, MSX1, MT-ND4L,
MT1A, MT1X, MT3, MTA1, MTA2, MTA3, MTARC2, MTCH1, MTCP1, MTERF1, MTF1, MTF2, MTFMT, MTFP1, MTFR1, MTG2, MTHFD1L, MTHFD2, MTHFR, MTHFS, MTIF2, MTIF3, MTMR2, MTMR3, MTMR4

Gene set: membrane-bounded organelle
Organized structure of distinctive morphology and function, bounded by a single or double lipid bilayer membrane. Includes the nucleus, mitochondria, plastids, vacuoles, and vesicles. Excludes the plasma membrane. (Gene Ontology, GO_0043227)
Link: http://locate.imb.uq.edu.au/searchpages/HumanGO:0043227.shtml
